# captopril

Organism: Homo sapiens
Source: DrugCentral

Targets (6):
- ACE (angiotensin I converting enzyme): inhibitor; mechanism of action; pKi 8.7; enzyme
- F2 (coagulation factor II, thrombin): pKi 7.32; enzyme
- LTA4H (leukotriene A4 hydrolase): pIC50 7.15; enzyme
- PTGS1 (prostaglandin-endoperoxide synthase 1): pKi 4.77; enzyme
- PTGS2 (prostaglandin-endoperoxide synthase 2): pKi 4.92; enzyme
- REN (renin): pKi 8.77; enzyme
